Organism: Homo sapiens
Source: ChEA3 tissue library, hematopoietic
Content: genes co-expressed with the factor in samples of this tissue

Co-expressed genes (300):
GM2AP1, GLT6D1, RPL7L1P11, DDN, RAP1A, OR11H1, OR7E31P, C16orf78, AC092664.1, ACMSD, HNMT, CUX1, TICAM2, GNG5B, XXBAC-BPG13B8.11, RPS3AP24, TOP3A, PGA4, KCNJ1, TICRR, GCH1, CBX3P8, UNC5A, FCER1G, EFCAB14P1,
RP11-213G2.1, RP11-467L13.4, ISL2, GABBR1, NUCKS1P1, NCK1, RP11-259P15.3, KDM1B, NRN1L, POU5F1P3, FAM133DP, LILRB4, MBOAT1, SIGLEC20P, ARHGEF10L, TUBG1P, CTSS, PSAP, OPN5, NDUFV3, SIGLEC9, QRSL1P2, MAGEA9B, POLR3A, CST3,
FKBP15, RPL39P38, COLGALT2, NPPB, FGL2, RPL13P, RP11-927P21.4, GAGE2A, CFP, BLTP3B, KCNK13, WARS1, SLC15A3, ECI1, MPEG1, MALT1, PRKAG1, RP13-77O11.8, SSX15P, RP11-401F2.2, OSM, RPL21P107, MBD2, TLDC2, OPLAH,
REEP6, NCF2, HES4, RNF149, TICAM1, COTL1, FGF21, GAGE2E, GAGE12F, GAGE12G, RP11-184B22.2, SCGB1A1, CTC-360G5.8, SERPINA1, YDJC, LGALS2, TNFRSF1B, HNRNPA1P60, DUSP13B, LILRA1, LILRB2, SLC7A7, TMUB1, TLR8, IRAK1,
TMA7, CD300E, FOXL2, FCN1, FGR, CH25H, LONP1, TNFRSF8, CCR1, RELT, KCTD7, CD68, AC073464.11, S100A11, RP11-693N9.2, GIMAP8, IQSEC2, CD70, SSTR1, SLC66A3, TUBA3D, MTND1P36, CYBB, SOHLH1, AC079325.6,
NPM1P23, NOTUM, LRRK2, PKP3, RHOXF2, RPL7AP64, MED15, LRRC25, SNCG, RFPL4B, ITPKA, PLPPR2, TMSB10, PRELID1, MAGEA12, SIRPD, COX6B1, RP11-805F19.4, RNF166, AC016831.6, RP11-359M6.2, PRAME, MS4A6A, MS4A7, SLC4A2,
ZMYND15, TNFAIP2, ZNF865, FGD2, ALDH1A2, CEBPD, MS4A14, IGSF6, SAMSN1, STAT6, CACNA2D4, HMGA1P1, RP5-988G15.1, GBX2, SESN2, FZD2, PPIH, FCGR3A, SAMHD1, RP11-622O11.5, MTND6P18, CD14, DDIT4, HLA-DPA1, STAT2,
APOBEC3A, MAGEA2, MAGEA6, MAGEA2B, AOAH, HAPLN2, KISS1R, HCK, FOXD3, FCGR1A, SIRPB1, HOXB9, BCL2L2-PABPN1, SEPTIN5, RBM22, S100A4, RP4-576H24.2, KLK13, ATF5, CHCHD10, PILRA, CSF1R, AP1S2, RP11-296P7.4, LILRB1,
MAGEB1, CTSH, CBS, FYB1, TMEM247, CHAC1, ASNS, GRINA, STRIP2, FCGR1BP, SFSWAP, SDF2L1, AC012512.1, SYNGR3, CCDC116, HS3ST5, LILRA3, LPA, CD1C, VARS1, MAFB, GPBAR1, MAGEB2, FLNC, BX004987.1,
IFI30, DLX1, GPBP1L1, RNASET2, FCGR2C, KCTD12, LYPD2, ITGAL, CSAG1, C19orf84, MAGEA3, RP11-566K19.8, IL13RA1, SPRR2D, HJV, SECTM1, MRPL2P1, RP11-562A8.1, CD164L2, MBD3, GIMAP4, ESRRA, TLR2, ARL4AP1, HCCS,
GJD3, CD52, LNPK, C19orf81, TNNT1, RXRA, CX3CR1, RPL21P104, EFHD2, CD86, ST13P16, ERICH2, SLC25A1, ENGASE, RNF24, TMEM54, SLC25A24P2, TMEM176B, SMIM21, GRIN2D, CCNO, OIP5, CTD-2576F9.1, CISD2, ITGAX,
LOXL3, NCOR1P2, CXorf38, GNB2, USP12, PRKACA, FDXR, CYBA, UNC93B1, MBOAT7, VCX3A, CELSR2, MYBPHL, CTAG2, C5AR1, CTD-2014N11.1, LCP2, COMTD1, GAGE1, CD101, CPVL, AIF1, POU2F2, NRDE2, HDGFL1

Transcription factor: MYCL (MYCL proto-oncogene, bHLH transcription factor)
